Organism: Homo sapiens
Source: ChEA3 tissue library, circulatory
Content: genes co-expressed with the factor in samples of this tissue

Co-expressed genes (300):
LURAP1L, PHGDH, FIBIN, SLC6A9, OLFML3, CHAC1, EPHB3, LMO4, MFAP4, PODNL1, SERPINF1, ADAM33, PODN, ADH1A, ASS1, SEMA3B, PCK2, MMP23A, PRRX2, SLC1A5, FBLN1, MMP23B, FZD7, ARHGEF25, PXK,
SLC2A10, AVPI1, ADM2, COL1A1, FBLN5, ASNS, PCOLCE, TMEM190, MXRA8, DCN, MID1IP1, PSAT1, MRGPRF, F10, VLDLR, MEIS3, GLIS1, TRPA1, COL5A2, ALDH1L2, LRRN4CL, RNF112, VASN, EMILIN1, RP11-114M1.3,
B3GNT9, COL6A2, HR, RSPO1, C1S, CCDC8, SVEP1, MSC, GGT7, COL1A2, TWIST2, C1R, ITGBL1, ATF5, COL16A1, SERPINE2, INHBE, SLC1A7, C14orf132, SIX1, COPZ2, SV2A, PNMA8B, TEAD3, COL6A3,
PRKD1, PKDCC, INHA, SMIM10L2B, CDX1, RAP2CP1, COL3A1, TM6SF2, TCF21, PDLIM2, GLT8D2, ELOVL3, C10orf105, UST, LARP6, PTK7, SIAH2, RECK, LAYN, CARS1, TPST1, FKBP9, MTHFD2, LGALS3BP, COL6A1,
ADH5, ANKRD13A, LPAR1, MRC2, ATP6V1B1, ELANE, TSKS, ARL4D, TSHZ3, WIPI1, ERICH2, CALY, DIPK1A, HAPLN4, HEPH, RARRES2, UNC5B, FZD2, TMEM119, CCDC80, BDKRB2, ACOX2, CREB3L1, VSIR, PRCD,
AZI2, NNMT, C1orf198, PRPH2, SMARCD3, MFGE8, GLI1, DENND2A, ANGPTL2, GSTM5, RIPOR3, DACT1, CRABP2, ADAMTS2, VTN, SMIM43, MPZL1, SOWAHD, DENND2B, EDA2R, PTPRQ, SERPINH1, GPC6, CTF1, PRR16,
ECM1, UBE2E2, CPS1, ARHGEF40, CLIP4, MACROH2A2, NTNG2, IL20RB, PF4V1, EHBP1, P4HA1, SMPDL3A, THY1, FBN1, LRP1, SH2D4A, HDDC2, VDR, SNHG32, SNAI2, PPIEL, CD248, SLC13A3, CEBPD, PGM1,
ITGA11, PGRMC2, MASP1, CDK15, THBS2, PTPN13, ZCCHC24, RAB23, HPD, GCK, PDZRN3, ORMDL3, PGM5P4, XPOT, SLC67A1, SYNC, LCNL1, SOD3, NXPH4, BST1, NFE2, EFEMP2, TSEN15, FBLN2, DLG3,
SPON2, DDR2, THBS3, RAB3IL1, OSMR, THPO, TEAD1, GPR176, BICC1, FSTL1, RHBDD1, HLCS, OSR2, GOPC, PID1, ARNT2, PDGFRB, FAIM2, MFF, L3HYPDH, PDGFRA, SNX33, CYGB, ITM2C, PLPP3,
RP11-495P10.9, PPIC, CTH, LOXL1, NFIX, BAG2, JAKMIP3, RCOR2, ARNT, GAS1, CCDC89, IRS1, METRNL, KCNG2, RP11-301M17.1, RP11-48O20.5, DEPTOR, MAP6, LTBP4, PKD2, DTWD1, PTGIS, B4GALT4, IL1R1, COL5A1,
CHPF, WNT5A, ZKSCAN7, ROR2, SH3PXD2A, RP5-1024G6.9, CYBRD1, SESN2, NAALADL1, SEMA3C, GSTM4, QSOX1, CTIF, SAR1A, CUX1, CEMIP, CMKLR2, GS1-259H13.13, NBPF3, P4HA2, GLIS3, ACO1, FGF11, PCDH18, KCTD11,
C1RL, ADAMTSL4, TAGLN, IQSEC3, PPP1R3C, FKBP7, RYK, CFB, TMEM59L, ALDH3B1, MRAS, GPR78, TGFBR1, SERAC1, PAMR1, CCDC136, DSEL, SPIN3, FRMPD4, CLMP, TRAM1, STARD5, PRSS12, STRADB, TTC8

Transcription factor: JDP2 (Jun dimerization protein 2)
